sympathetic nervous system development
Homo sapiens, Harmonizome dataset GO Biological Process Annotations 2015

The process whose specific outcome is the progression of the sympathetic nervous system over time, from its formation to the mature structure. The sympathetic nervous system is one of the two divisions of the vertebrate autonomic nervous system (the other being the parasympathetic nervous system). The sympathetic preganglionic neurons have their cell bodies in the thoracic and lumbar regions of the spinal cord and connect to the paravertebral chain of sympathetic ganglia. Innervate heart and blood vessels, sweat glands, viscera and the adrenal medulla. Most sympathetic neurons, but not all, use noradrenaline as a post-ganglionic neurotransmitter. (Gene Ontology, GO_0048485)

Link: http://amigo.geneontology.org/amigo/term/GO:0048485
Set type: biological process

Genes (16):
- SEMA3A (semaphorin 3A)
- GATA3 (GATA binding protein 3)
- PLXNA4 (plexin A4)
- SOX4 (SRY-box transcription factor 4)
- GDNF (glial cell derived neurotrophic factor)
- ASCL1 (achaete-scute family bHLH transcription factor 1)
- TP63 (tumor protein p63)
- PHOX2B (paired like homeobox 2B)
- TFAP2B (transcription factor AP-2 beta)
- PHOX2A (paired like homeobox 2A)
- GFRA3 (GDNF family receptor alpha 3)
- NF1 (neurofibromin 1)
- NTRK1 (neurotrophic receptor tyrosine kinase 1)
- TFAP2A (transcription factor AP-2 alpha)
- SOX11 (SRY-box transcription factor 11)
- HAND2 (heart and neural crest derivatives expressed 2)
